Organism: Macaca mulatta
Source: Gene Ontology annotations
Aspect: biological process
Evidence codes: IBA biological aspect of ancestor

Genes annotated directly (2):
- PTGER3 (prostaglandin E receptor 3): involved in, IBA
- TFF2 (trefoil factor 2): involved in, IBA

Further genes annotated to more specific terms (1):
- SCT (secretin)

GO term: negative regulation of gastric acid secretion
Any process that decreases the rate frequency or extent of gastric secretion. Gastric secretion is the regulated release of gastric acid (hydrochloric acid) by parietal or oxyntic cells during digestion.
Identifier: GO:0060455
Parent terms: is a negative regulation of secretion; is a regulation of gastric acid secretion; is a negative regulation of digestive system process
Regulates: negatively regulates gastric acid secretion
Child terms with annotated genes: negative regulation of gastrin-induced gastric acid secretion (1)
